ribosomal protein S6 kinase activity
Homo sapiens, Gene Ontology annotations

Catalysis of the reaction: ribosomal protein S6 + ATP = ribosomal protein S6 phosphate + ATP.

Identifier: GO:0004711
Parent terms: is a protein serine/threonine kinase activity
Aspect: molecular function
Evidence codes: IBA biological aspect of ancestor; IEA electronic annotation; NAS non-traceable author statement

Genes annotated directly (6):
- RPS6KA1 (ribosomal protein S6 kinase A1): enables, IBA
- RPS6KA2 (ribosomal protein S6 kinase A2): enables, IEA; IBA
- RPS6KA3 (ribosomal protein S6 kinase A3): enables, IBA
- RPS6KA4 (ribosomal protein S6 kinase A4): enables, NAS PMID:11035004
- RPS6KA6 (ribosomal protein S6 kinase A6): enables, IBA
- RPS6KB2 (ribosomal protein S6 kinase B2): enables, IEA
